Gene set: MP_ABNORMAL_RENAL_TUBULE_MORPHOLOGY
Species: Mus musculus
Database: MSigDB 2026.2.Mm, Mammalian Phenotype Ontology
Description: any structural anomaly of the loops of Henle, the proximal convoluted tubule or the distal convoluted tubule
Exact source: MP:0002703

Members (229):
Fat4, Slc12a1, Magi2, Smad3, Tgfb1, Tfcp2l1, Gstz1, Mmut, Pax2, Myo1e, Nfia, Aqp11, Ampd2, Slc7a7, G6pc1, Tmem218, Mocos, Tet2, Prdx6, Nphp3, Ercc1, Neu1, Slc3a1, Cd151, Bbs4,
Xylt2, B9d1, Nedd4l, Clcnkb, Mafb, Tusc2, Mep1b, Sugct, Cr1l, Gt(ROSA)26Sor, Inpp5e, Sdccag8, Hgsnat, Hexb, Pja2, Dact3, Nek9, Nphs1, Upk1a, Arhgap35, Nos1, Sall1, Hpx, Bag6, Naglu,
Itga3, Golm1, Pla2g6, Prickle1, Galnt11, Cd1d1, Zng1, Hells, Manba, Pkd2, Tfap2b, Ap3b1, Ptgis, Gdnf, Wwtr1, Crb3, Neil1, Pkd1, Stk24, Hmox1, Maf, Col18a1, Arhgdia, Pou3f3, Col4a4,
Tcf21, Ace, Colec11, Cc2d2a, Dlg5, Whamm, Grhpr, Rab8a, Dkc1, Mgat5b, Col4a3, Bmp7, Tns1, Bdkrb2, Limk2, Grm1, Mks1, Mep1a, Lamb2, a, Clmp, 4933425B07Rik, Spta1, Trpv1, Vegfa,
Nfat5, Mpv17, Atp6v0a4, Ap3d1, Hsd17b2, Lzts2, Kcnj10, Invs, Ctbs, Spp1, Ren1, Nphs2, Uros, Nr3c2, Mtss1, Atp7a, Slc2a9, Ptgs2, Pikfyve, Cd2ap, Ano1, Tgfb2, Acp2, C3, Bcs1l,
Myo9a, Lrrc8a, Hspa5, Fgfr2, Slc12a3, Crim1, Zmym2, Cdh4, Siglech, Trpv5, Cep290, Lrp2, Wt1, Bcr, Nos3, Psap, Lin7c, Alms1, Lama5, Klf1, Pcsk2, Nf2, Fryl, Fah, Glis3,
Arl3, Adm2, Tns2, Dapk1, Pla2g4a, Prkag2, Uox, Gadd45a, Aprt, Hp, Agt, Gusb, Lrrk2, Tlr4, Dchs1, Nphp1, Ttc8, Cplane1, Lgmn, Lgr4, Wnt9b, Cdkn1c, Ltbp1, Grn, Aqp2,
Xdh, Cdk10, Dcn, Ret, Rrm2b, Rab29, Col4a5, Lactb, Rtn3, Pmm2, Fam20a, Gpc3, Hsd11b2, Fan1, Pdss2, Ptcd2, Ddr1, Mitf, Slc4a4, Bloc1s5, Umod, Rpgrip1l, Nek8, Col4a1, Glis2,
Tmem67, Mxi1, Bbs10, Klhl3, Sgsh, Actn4, Lyst, Nek1, Ift88, Pkhd1, Man2b1, Aga, Cyp24a1, C1galt1, Sdc4, Clec2h, Dzip1l, Bcl2l11, Clcn7, Stat6, Slc7a9, Sptb, Kirrel1, Gcnt2, Bcl2,
Gne, Mdk, Slc19a3, Dnase1
